Organism: Homo sapiens
Source: Harmonizome dataset DGIdb Drug Targets 2026
Set type: drug
Association: protein-drug associations by data aggregation and curation
Measurement: association by data aggregation

Genes (26):
- ADAMTS1 (ADAM metallopeptidase with thrombospondin type 1 motif 1)
- NPC1L1 (NPC1 like intracellular cholesterol transporter 1)
- CLMN (calmin)
- RHOA (ras homolog family member A)
- ABCA1 (ATP binding cassette subfamily A member 1)
- MTTP (microsomal triglyceride transfer protein)
- SLC10A1 (solute carrier family 10 member 1)
- MMP3 (matrix metallopeptidase 3)
- APOE (apolipoprotein E)
- APOB (apolipoprotein B)
- HMGCR (3-hydroxy-3-methylglutaryl-CoA reductase)
- SLCO1B3 (solute carrier organic anion transporter family member 1B3)
- LDLR (low density lipoprotein receptor)
- LPL (lipoprotein lipase)
- ACE (angiotensin I converting enzyme)
- MMP2 (matrix metallopeptidase 2)
- IL1B (interleukin 1 beta)
- SLCO1B1 (solute carrier organic anion transporter family member 1B1)
- CACNA1S (calcium voltage-gated channel subunit alpha1 S)
- IL2 (interleukin 2)
- BAX (BCL2 associated X, apoptosis regulator)
- HLA-DRB1 (major histocompatibility complex, class II, DR beta 1)
- NOS1 (nitric oxide synthase 1)
- ABCG2 (ATP binding cassette subfamily G member 2 (JR blood group))
- ABCB1 (ATP binding cassette subfamily B member 1)
- CYP3A4 (cytochrome P450 family 3 subfamily A member 4)

Gene set: PRAVASTATIN SODIUM
Link: https://dgidb.org/results?searchType=drug&searchTerms=PRAVASTATIN SODIUM
